Gene set: Uridine
Species: Homo sapiens
Database: Harmonizome dataset CTD Gene-Chemical Interactions
Link: http://ctdbase.org/detail.go?type=chem&acc=D014529
Set type: chemical
Association: gene-chemical associations by manual literature curation
Measurement: association by literature curation

Genes (10):
- GYPA (glycophorin A (MNS blood group))
- MT-CO1 (mitochondrially encoded cytochrome c oxidase I)
- SLC28A1 (solute carrier family 28 member 1)
- FASLG (Fas ligand)
- ADORA1 (adenosine A1 receptor)
- MYC (MYC proto-oncogene, bHLH transcription factor)
- UPP1 (uridine phosphorylase 1)
- SLC29A2 (solute carrier family 29 member 2)
- SLC29A1 (solute carrier family 29 member 1 (Augustine blood group))
- SLC28A2 (solute carrier family 28 member 2)
